regulation of gliogenesis
Homo sapiens, Harmonizome dataset GO Biological Process Annotations 2015

Any process that modulates the frequency, rate or extent of gliogenesis, the formation of mature glia. (Gene Ontology, GO_0014013)

Link: http://amigo.geneontology.org/amigo/term/GO:0014013
Set type: biological process

Genes (72):
ADCYAP1, ASCL2, ASPA, ATF5, BIN1, BMERB1, BMP2, CDK1, CLCF1, CNTN2, CTNNB1, CXCR4, DAB1, DICER1, DLX1, DLX2, DRD3, DUSP10, EPHA4, ETV5, EZH2, F2, FGFR3, GFAP, GPR37L1,
GSX2, HDAC2, HES1, HES5, ID2, ID4, IL6ST, LIF, LIN28A, LINGO1, LTA, LYN, MYCN, NF1, NKX2-2, NKX6-1, NKX6-2, NOG, NOTCH1, NR2E1, NTF3, NTRK3, OLIG2, PLAG1, PPARG,
PRKCH, PRKCI, PRPF19, PTPRZ1, RELA, RNF10, RNF112, SERPINE2, SHH, SIRT2, SKI, SOX10, SOX11, SOX8, TCF7L2, TENM4, TLR2, TNFRSF21, TP73, TSPO, WDR1, ZNF488
